Organism: Mus musculus
Source: miEAA, GO Annotations indirect mature

microRNAs (56):
- mmu-let-7e-5p
- mmu-miR-124-3p
- mmu-miR-128-3p
- mmu-miR-129-5p
- mmu-miR-139-5p
- mmu-miR-150-5p
- mmu-miR-15a-5p
- mmu-miR-17-5p
- mmu-miR-181a-5p
- mmu-miR-182-5p
- mmu-miR-1897-5p
- mmu-miR-1912-3p
- mmu-miR-1934-5p
- mmu-miR-19b-3p
- mmu-miR-1b-5p
- mmu-miR-203-3p
- mmu-miR-223-3p
- mmu-miR-26a-5p
- mmu-miR-27a-3p
- mmu-miR-29a-3p
- mmu-miR-3074-1-3p
- mmu-miR-3097-5p
- mmu-miR-31-5p
- mmu-miR-335-3p
- mmu-miR-3470a
- mmu-miR-3473d
- mmu-miR-34a-5p
- mmu-miR-34b-5p
- mmu-miR-425-5p
- mmu-miR-466b-3p
- mmu-miR-466c-3p
- mmu-miR-466d-5p
- mmu-miR-466f
- mmu-miR-466f-3p
- mmu-miR-466f-5p
- mmu-miR-466h-5p
- mmu-miR-466i-5p
- mmu-miR-466j
- mmu-miR-466k
- mmu-miR-466m-3p
- mmu-miR-466m-5p
- mmu-miR-466n-5p
- mmu-miR-466o-3p
- mmu-miR-466p-3p
- mmu-miR-466q
- mmu-miR-484
- mmu-miR-489-3p
- mmu-miR-5101
- mmu-miR-5135
- mmu-miR-532-3p
- mmu-miR-669a-3-3p
- mmu-miR-669a-3p
- mmu-miR-669m-5p
- mmu-miR-669o-3p
- mmu-miR-674-5p
- mmu-miR-692

microRNA set: regulation of tumor necrosis factor production (GO:0032680)
